Primary hematopoietic stem cells G-CSF-mobilized Male
Homo sapiens, Harmonizome dataset Roadmap Epigenomics Cell and Tissue DNA Methylation Profiles

Set type: cell type or tissue
Association: gene-cell type or tissue associations by differential methylation of gene across cell types and tissues
Measurement: DNA methylation by bisulfite sequencing, MeDIP-seq, or MRE-seq

High dna methylation (529):
TMEM109, CAPN11, HSFX2, RALYL, PDE7B, DIPK2B, ARSH, TEX11, MUC16, USP19, SNX10, SLC4A11, PM20D2, NCOR1, MAN2B1, LDLRAD3, RASSF7, PANX2, MIR337, GNA14, SLC9A4, C10orf90, NCOA3, NGFR, PRDM2,
MRPL4, ST14, MRPL54, HGSNAT, BMP6, C8orf76, SLIT2, PXDN, UNC5D, GK5, AFG1L, CLK2, LOC100506172, GDF5-AS1, KHDRBS2, PANX3, SMG9, IGSF23, HACD3, LY6S-AS1, CAPG, NTMT1, RUVBL2, SYCP3, CAMKMT,
ZNF701, CERS6, AK8, COL4A6, SPRING1, YPEL1, RPH3AL, RD3, TTC16, RAB11FIP5, DNAH6, DGKA, SETBP1, SUSD2, CAMK2B, RABGAP1, ANKDD1B, COL24A1, CEACAM1, INSR, CD81, SOCS2-AS1, SH2B2, CSF2RB, TTC33,
PIK3CD, UNC80, SH3TC2, SLC25A2, CNNM3, STK32B, ZNF410, RAMP1, TYW5, LRG1, PPP1R16B, MTHFD1L, LRFN4, LGALS3BP, HTRA3, HLA-L, HCG17, ARFGEF3, CAMKV, PITPNM3, TMEM120A, ACOT7, ENTHD1, S100A16, NEIL1,
USH1C, GDF5, FAM99B, ACOXL, PHEX, VAV1, ADGRE3, USP40, NOLC1, ERBIN, FZR1, PADI2, ATAD2, ZSCAN22, MORC2-AS1, TPRN, MTIF2, VIPR2, CAPN1, CTSG, ZNF160, LINC00879, SLC25A13, CLCN6, AOPEP,
ZBTB11, RIMS4, IFT56, PREP, FAM178B, ARK2C, CCDC180, AP5Z1, SLC23A1, PROP1, IFNL2, AKAP10, CD2BP2, NRON, RICTOR, ADAM22, LOC284933, CYRIA, MIR1224, MIR4746, ZSWIM8, MAP7, TRIOBP, SIRPA, LOC253573,
ARHGEF37, CFAP100, GLYATL3, SULT2A1, SEMA7A, LRFN1, ADAMTS16, PSTPIP1, ZNF204P, KIF5B, MMAB, HIP1R, RAD17, KAT14, SLC30A9, DCDC1, LTO1, GINS4, SURF2, C21orf58, PITPNC1, PLXDC2, EML4, FNIP2, RSL24D1,
SNHG5, ERVK13-1, CDC42EP2, ILF3, BEAN1, TENM3, VAV2, SLC52A3, CYFIP2, NAA15, PER2, ZNF704, LGR6, MMP15, SLC16A9, COL15A1, WDR20, LOC646938, DTL, MRC2, ENTR1, EIF4B, ADRB3, TOGARAM2, FGF21,
GUCA1A, HECW2, BLTP1, TP63, EXOC6B, ELF4, MSH6, CLCN4, RRAGD, STK32C, ACTR1A, TEX10, TBC1D23, CX3CL1, GRM8, PLEKHA8, MAPK9, LINC00661, MROH6, RP1L1, TRMU, PKMYT1, GCH1, TTR, CAND2,
BCAT2, C9orf85, GDPD3, BCAR1, BSN, SLIT3, ABTB3, NEIL3, MRM3, IL36B, PHYH, ZC3H12C, NRXN3, CRHR2, TOLLIP, TENT5B, SECISBP2, ZNF598, TMEM51-AS1, ATP9A, ANKRD37, PTCHD1, DMBT1, BPTF, MYRIP,
TAF6L, HERPUD2, SUFU, KLHL18, PPP2R5A, ME1, CCDC152, IGSF8, TTC23L, UBXN10, FAM53A, ACOT11, FRMD4B, TMED1, MANBA, ECHDC2, ANTXR1, WIPI1, C16orf95, GOLT1A, FLJ43879, LOC730668, JAML, CABP4, ELMOD3,
UBN1, SCGB2A1, TCF20, CD36, EXPH5, AKT3, CSF1, CMIP, PAQR5, TTC28, PROSER2, CFP, MAP2K6, CDH5, HSPBP1, GDF7, CAMSAP3, PAQR4, CTC1, STRA6, PMPCA, INO80, LY6E-DT, TEKTL1, GEMIN2,
SLC5A3, MRPS6, BMP8B, TEX26, TMEM14C, ACTB, TRIM10, SLC39A11, PFKFB3, NLRC3, RNASEH1, OBI1-AS1, S1PR3, NUP93, SOX5, EPOR, CDH4, PTK7, ADHFE1, FAM161B, KIF18B, PDGFRB, UVSSA, MROH1, PRDM13,
FAM86C1P, GPR75, NEU2, S100B, FAM13B, LINC00051, ATP1A3, CSPP1, RUNX1, SLC7A11-AS1, DPH1, ADAMTS14, ITSN1, DOCK2, PRDM1, PKD1P1, DENND2B, PLXNA2, STAU1, BBS1, PCBP3, LARGE1, VPS35L, CHRNA6, DSCAM,
MPL, CDA, ARSI, CGN, MSL2, MBOAT1, ARID5B, NRM, ICAM1, ALDH1L1-AS2, ARSJ, PLEKHG4, ENSA, ABAT, RPL7L1, ECE2, BEND5, SLC22A13, PSMG3-AS1, MAB21L4, RPL8, GPR160, EDAR, MS4A15, PI15,
MTMR10, TSHZ1, KAZN, SHE, CARD14, POP4, FOXB2, KLHL25, GTF2IRD2B, SLC5A4, MIR1909, CDHR2, DONSON, CA13, ODAD1, SCN2A, CCDC127, IL6R, MIGA2, HLA-DPB2, MYLK4, SIPA1, SIRT2, CLTCL1, ZNF490,
FOXI2, CD93, FOXS1, RBM15, PLPP5, RABAC1, ZNF385A, URGCP-MRPS24, CASC2, COL5A1, TMCO6, ZNF689, GRB10, PROSER2-AS1, POLR3E, XRN2, NSMAF, GAPVD1, BCAM, PDXP, PCARE, STK24, ABHD6, LOXL3, LOC100128076,
ZCCHC14, DIO1, TRPA1, COL9A2, PHKA2-AS1, BACH2, KRTAP3-1, GOLM2, ELMOD1, SPACA4, OR9Q1, PTPRF, ARFGAP3, RTBDN, TAS1R1, SGSM2, DENND3, ANKRD46, ITPK1, CPXM2, RGS22, LOC728730, CASTOR1, SLC4A2, ADAM12,
PRND, TBATA, ZNF287, CAD, MIR548AN, SLC45A1, PLEKHM2, BPNT2, SMIM19, FAN1, SLC18A3, ST6GALNAC6, SNRNP200, HPN, TEK, NAA11, DISP1, RAB26, PML, UBXN11, LINC00330, NFATC2IP, CCN2, LRRC4, ZBTB37,
KIF3A, PRRT2, SPSB3, TLCD1, ARAP1, CYREN, TMEFF1, SUZ12P1, NECAP2, PRKD2, AFF2, ADCY9, OSCP1, SSUH2, GALNT18, VCAN, CD248, PYCR3, RPS6KL1, STMN3, ALG1L9P, EML3, LOC100499194, ESF1, PAPOLA,
MSANTD3-TMEFF1, DDC, ZC2HC1B, SEMA3G, SCOC, TMCC1, MIR133A2, SEC31B, RNF168, ACCS, SPDEF, LCN12, ZKSCAN7, B4GALT4, ADARB2-AS1, GAN, DIS3, EYA3, TRIM16, NPTN, MAP4, BAIAP2L2, EPN2, VASH1, ECI1,
RGS16, CAPN10, CYP11B1, SPG11

Low dna methylation (674):
RRAGC, PCLO, PSMD6, SUSD4, DNAJA3, GNG12, RUFY2, SLC22A20P, PDE1A, PARP9, TRIM16L, CYB561A3, TMEM232, SNRPA, TBC1D12, SH3BP5L, IPMK, VTI1A, PRKCQ-AS1, POLH, CYP2S1, ADAM9, KLHL15, MAGEA1, CDCA7L,
ANKLE2, CDC6, MRGPRF, LINC00841, EPHX4, KLLN, ZMYND12, CERT1, ZFP64, TMEM132D, PABIR3, ZNF652, TTLL4, ZSCAN21, URI1, PICALM, RMDN2-AS1, DNAH14, PEA15, HIVEP2, EFCAB14, KDM1A, RAPGEF6, EYA4, KPNA3,
FAM107B, LPO, HAPLN1, KRABD3, BCL2L13, SLCO1B3, RMDN2, MYDGF, PKN2, PHLDB2, RFXANK, PI4K2B, FBXO3, ST7, STAC, PCGF6, ITIH6, RCBTB1, MROH8, STON1-GTF2A1L, KCTD8, RANBP1, UBIAD1, URB2, GMDS,
KCNB2, ZNF804A, RNF150, TMEM94, KHDC1L, C17orf67, AGGF1, TECTA, GNG13, RUBCNL, NPHP3-AS1, ARSK, FSCN1, MIR769, ZNF501, POGZ, TRMT11, ABHD11, CD74, FTSJ1, ZC3H11A, ZNF784, CASP8, AIFM2, MRM1,
TPRA1, CIRBP-AS1, CTDNEP1, LGI3, PGM2L1, IFNAR1, PIP5K1B, SPECC1L, ZNF280C, EIF3M, TCIRG1, LCOR, CLIC2, EFEMP2, MSI1, EHMT2, FLT3, TDRD6, CTDSPL, PCGF2, SH3GLB1, ASB7, COQ7, CAPN12, GID4,
XPR1, SASH3, LOC220729, SPATA21, ZBTB33, LOC389895, RTEL1-TNFRSF6B, MDM4, GATAD2B, R3HCC1L, ZEB1, SH3D19, BMP15, SLC43A2, TAF1B, MED17, MRLN, TNFRSF1A, SLC4A10, ZSWIM5, LRRK2, SLC7A9, LIPA, NCOA2, NAGA,
MIR4500HG, MYO15A, IQSEC3, WASF2, RHOXF1, HLA-F-AS1, LOC221122, SMURF2, TMOD1, IGF2R, C16orf90, STAG1, FMR1-AS1, SNX25, MTMR12, FANCD2, USP41P, B4GALT5, ARHGAP5, MCTS1, CPNE2, TMEM150A, HCG27, SOCS6, RBMY1F,
SCARB2, TERF2IP, MIR155HG, RPL10L, ZNF630, HDAC3, EPM2A, KCTD6, GPR143, ITGA11, ACSM1, UNC13A, PFKFB2, UCMA, KANK1, CD99L2, CFHR3, MAP3K12, FGD6, CAMK4, BRD3OS, PELI2, ZNF281, TUB, KCNMB2,
CRHR1, CPT1A, PPP1R2C, PAIP1, CAPRIN1, LINC00921, ULK4P3, TAF13, SLC2A8, PTER, ALKAL2, ZFAND6, TMC4, ULK4, ENPP6, MAN2A1, LOC729506, COLEC12, ZNF597, TPTE2, TCEAL3, CTNNA1, ANKRD36BP2, FES, ATG10,
ABCA12, LRRC37BP1, HS3ST4, XPO6, EDARADD, ENTREP3, OFCC1, RPRD2, TSC22D1-AS1, ZC3H7A, RBM42, HSPBAP1, TCTN3, ZNF658, MAP3K21, CEP78, HECTD1, PELP1, FH, FMR1, WDR70, SLC2A13, GREM2, HPD, SLC41A1,
NR1H3, COL4A3, MAB21L3, ASXL1, MAN2A2, IFIT3, CROCCP2, LRRN2, ZNF536, SLC22A7, TWF2, ANO2, NISCH, MIR1181, POF1B, UGGT2, LY6K, HSPB2-C11orf52, RNF157-AS1, ATP1B3, AHRR, HSPB2, PPCS, UBE2D2, CNKSR2,
PARP15, METTL15, RASGEF1C, LOC100128885, SNW1, APBB2, INTS6L, HDAC9, MTCL2, FBP1, APAF1, ABCG2, PKHD1L1, SKAP1, PDCD7, GET4, PIGK, PABPC3, ANKRD23, HMGB1, LOC100129620, ZNF552, RNF38, NKAIN4, TSFM,
DTX2P1-UPK3BP1-PMS2P11, STK11, AKIP1, LOC100129518, CENPI, ST20-AS1, AHCTF1P1, GPAT4, KRT17, COG1, CHIT1, SLC34A2, ZFYVE9, LYPLA1, CNGB3, PDCD2L, ZDHHC20, MAP3K15, ASPH, ZBTB10, SH3RF2, NEDD4, MYO5C, TRAM2, HAL,
PRDM10, PGAM4, SETMAR, UHRF2, SUMF1, VDR, TLDC2, CNGA4, SLCO1B7, GNA13, MCM3AP-AS1, CDHR5, SLC22A6, AXDND1, LINGO2, SNCAIP, IDE, CCDC126, TBC1D25, NME2, DUSP16, HYCC2, ARL6IP4, ATCAY, ACADVL,
PRF1, TMEM54, ZNF789, ERBB3, LOC100128239, PITRM1-AS1, DDX20, TATDN2, RDX, UAP1, EEF1A2, CDK5RAP1, CHTF8, SLCO1A2, RNF31, ACSL4, WDR35, MED18, TMTC4, IQSEC2, AMD1, CEP70, GNL3L, ACTR6, STXBP1,
SNX14, C1orf122, NEK11, HSPA8, PCYT1A, SCD, LOC100996634, ARPC5L, TEDC2, PAQR8, PDIA5, SLC4A1AP, TMEM80, PRDM10-DT, ANKRD30A, STON1, UTS2, CCZ1, PPP1CC, RHOG, NTAN1, SPN, GADD45A, STX2, NBR1,
PZP, CCT5, TNFSF9, USP20, F2RL3, NSMCE2, KANSL2, KRT18, DMXL1, MEAK7, TFE3, AGFG1, TMEM38B, HNF4G, ZNF680, TAB1, MYOCD, CEP112, RHBDL2, VPS26B, PLGRKT, PRKAR2B, USHBP1, CALR3, TXNRD1,
MEG3, EXOC6, RAB20, KIF27, RPGRIP1, FAM171A2, CAPN5, MECP2, MTDH, ATPAF1, FRMD3, LIPE, DNAH9, GPR15LG, ARRDC3, SMYD1, NHEJ1, APLP2, CENPK, U2AF1L4, EPAS1, VEGFB, EOLA1-DT, PTPN21, JARID2,
BTBD1, ZNF185, ADRA2B, PRKCE, LINC00526, TMEM108, ZNF815P, MRPS12, TBCB, MIR4533, CCDC102B, AFDN-DT, SEC16B, DAPK2, ANKRD30BP2, LOXL2, IDH2, RHOBTB2, ATP2B3, CFAP251, CLCN7, CYBC1, MFN1, PRKY, GPD2,
FAM180A, SYNPR-AS1, IFT140, RPL5, STRA13, BCL11A, POLQ, MKS1, ACVR1, SYNPR, HLA-DQB1, CLASP2, CERS2, VLDLR, FHL1, ST3GAL6-AS1, RFLNB, RERE, AOC2, MMD2, TENM1, LILRA4, ABCA10, GPSM3, NDUFV1,
FAM222B, KCNQ3, SEC61A2, CFHR4, FAM184B, TMEM181, LIMCH1, HAS1, BIN2, PPM1B, KLHDC4, ANAPC7, ERP44, TTC39C, KIF1C, TSPAN7, DDX11-AS1, SMCO4, LOC554174, GPR20, IL12RB2, KRTAP10-1, RHPN2, ECE1, INTS6,
RTEL1, UBC, DIPK1B, TLR2, PBX4, LYAR, TEC, ZNF620, SSBP4, ERCC6L2-AS1, PRKAB1, ATP6V1G1, CHST14, PIPSL, AHCTF1, INTS4, HTATSF1P2, GALNT6, SDHAF4, ZDHHC16, TRAF5, UBE2F, CD68, SAXO4, SPATC1,
YBX3, SUSD3, TMEM229B, TEX261, CC2D1B, E2F4, GTF2H3, TNFRSF4, ZBTB4, HCFC2, PTBP2, SPDYC, BLOC1S5, GABRB1, TPSB2, RNF139, FUT5, ZNF560, RNU6-66P, DLK2, CDC73, MICOS10-NBL1, LZTS3, CFDP1, FAAH,
STOML1, PRSS41, EEF1D, KRTAP10-8, IRAK3, SLC6A19, CABLES1, MIDEAS, CTNNAL1, TLR5, ZBTB34, RIPPLY3, DNAAF2, POLDIP3, SORBS3, MIB2, GNAI1, MAP3K5, PRKACG, GPSM2, TTBK2, SPMIP8, ARSG, AK9, TMEM183A,
ADAP2, USP33, GPC5, TMTC2, TPK1, PSMD2, FBN1, HMGN2P46, SLC30A4, CNTNAP4, GBP2, HIVEP3, LINC02897, PHRF1, RTF1, NLRP7, CD38, SIMC1, WASL, FREY1, MRPS31P5, C18orf63, CNPY1, MLIP, RUSF1,
PLEKHA1, TOP2B, LRRC3C, NKX3-1, CORO1C, NAA25, LY75-CD302, LY75, KLHL7, ENTPD5, MAGED4B, DDX56, FUT2, ETV3L, GATAD1, EFCAB12, GOLPH3, TRIM41, E2F5, CRYBB1, RANBP17, ARHGEF6, RASAL1, DDX3X, YEATS4,
CMKLR1, ELK1, ANGEL1, RWDD2B, SMARCC1, INCA1, TSPYL2, NINJ1, FAM124B, MIR17HG, CIMAP1B, KRABD2, SLC28A2, CUL4A, ZNF608, GRXCR1, NUP188, RRAS2, MAP3K2, ARMH3, PMM2, GSTM2, GSTM4, GARIN1A
